Organism: Homo sapiens
Source: Harmonizome dataset TISSUES Text-mining Tissue Protein Expression Evidence Scores
Set type: tissue
Association: protein-tissue associations from automated text-mining of biomedical literature
Measurement: association by text-mining

Genes (95):
- CDX4 (caudal type homeobox 4)
- GATA2 (GATA binding protein 2)
- QKI (QKI, KH domain containing RNA binding)
- GPR87 (G protein-coupled receptor 87)
- BMP4 (bone morphogenetic protein 4)
- HOXA9 (homeobox A9)
- PTP4A2 (protein tyrosine phosphatase 4A2)
- HS6ST2 (heparan sulfate 6-O-sulfotransferase 2)
- EMCN (endomucin)
- RASGRP3 (RAS guanyl releasing protein 3)
- PPARGC1B (PPARG coactivator 1 beta)
- EFNB2 (ephrin B2)
- LPAR4 (lysophosphatidic acid receptor 4)
- ETV2 (ETS variant transcription factor 2)
- LMO2 (LIM domain only 2)
- TAL1 (TAL bHLH transcription factor 1, erythroid differentiation factor)
- KLF2 (KLF transcription factor 2)
- FOXRED1 (FAD dependent oxidoreductase domain containing 1)
- ENPP2 (ectonucleotide pyrophosphatase/phosphodiesterase 2)
- SEMA3E (semaphorin 3E)
- PPOX (protoporphyrinogen oxidase)
- DLL4 (delta like canonical Notch ligand 4)
- CHRD (chordin)
- LMO1 (LIM domain only 1)
- LYL1 (LYL1 basic helix-loop-helix family member)
- CREG1 (cellular repressor of E1A stimulated genes 1)
- TXNL4B (thioredoxin like 4B)
- HBE1 (hemoglobin subunit epsilon 1)
- DDAH2 (DDAH family member 2, ADMA-independent)
- VEZF1 (vascular endothelial zinc finger 1)
- SMARCA4 (SWI/SNF related BAF chromatin remodeling complex subunit ATPase 4)
- GCM2 (GCM transcription factor 2)
- HOXA13 (homeobox A13)
- VEGFA (vascular endothelial growth factor A)
- DDX4 (DEAD-box helicase 4)
- CLEC1B (C-type lectin domain family 1 member B)
- NLGN1 (neuroligin 1)
- NOTCH1 (notch receptor 1)
- GATA1 (GATA binding protein 1)
- FOXF1 (forkhead box F1)
- EPHB1 (EPH receptor B1)
- MOGS (mannosyl-oligosaccharide glucosidase)
- RUNX1 (RUNX family transcription factor 1)
- FUT4 (fucosyltransferase 4)
- PDGFRB (platelet derived growth factor receptor beta)
- NRP1 (neuropilin 1)
- HBB (hemoglobin subunit beta)
- CA14 (carbonic anhydrase 14)
- KLF1 (KLF transcription factor 1)
- LPAR2 (lysophosphatidic acid receptor 2)
- PTF1A (pancreas associated transcription factor 1a)
- HEY2 (hes related family bHLH transcription factor with YRPW motif 2)
- ACVRL1 (activin A receptor like type 1)
- RFXANK (regulatory factor X associated ankyrin containing protein)
- ETV6 (ETS variant transcription factor 6)
- CA12 (carbonic anhydrase 12)
- NR2F2 (nuclear receptor subfamily 2 group F member 2)
- POU2F3 (POU class 2 homeobox 3)
- DAZL (deleted in azoospermia like)
- NOG (noggin)
- HOXB4 (homeobox B4)
- SHH (sonic hedgehog signaling molecule)
- VEGFC (vascular endothelial growth factor C)
- HOXD9 (homeobox D9)
- FZD1 (frizzled class receptor 1)
- HEY1 (hes related family bHLH transcription factor with YRPW motif 1)
- LCP2 (lymphocyte cytosolic protein 2)
- TECTA (tectorin alpha)
- EPHB4 (EPH receptor B4)
- ARRB1 (arrestin beta 1)
- EPHB2 (EPH receptor B2)
- CDH5 (cadherin 5)
- MYOCD (myocardin)
- CD34 (CD34 molecule)
- EPHB3 (EPH receptor B3)
- JUP (junction plakoglobin)
- PROX1 (prospero homeobox 1)
- THRA (thyroid hormone receptor alpha)
- FLT4 (fms related receptor tyrosine kinase 4)
- PDGFB (platelet derived growth factor subunit B)
- HBD (hemoglobin subunit delta)
- MSX1 (msh homeobox 1)
- ZEB1 (zinc finger E-box binding homeobox 1)
- STX2 (syntaxin 2)
- F3 (coagulation factor III, tissue factor)
- OSM (oncostatin M)
- YY1 (YY1 transcription factor)
- MPL (MPL proto-oncogene, thrombopoietin receptor)
- F10 (coagulation factor X)
- HBG2 (hemoglobin subunit gamma 2)
- FGF1 (fibroblast growth factor 1)
- FGF2 (fibroblast growth factor 2)
- LYVE1 (lymphatic vessel endothelial hyaluronan receptor 1)
- SERPINA6 (serpin family A member 6)
- F7 (coagulation factor VII)

Gene set: embryonic blood
